Organism: Rattus norvegicus
Source: miEAA, GO Annotations indirect mature

microRNAs (7):
rno-miR-30b-5p, rno-miR-130a-3p, rno-miR-382-5p, rno-miR-30c-5p, rno-miR-290, rno-miR-30a-5p, rno-miR-30e-5p

microRNA set: BMP signaling pathway involved in heart development (GO:0061312)
